spinocerebellar ataxia type 37
Homo sapiens, GenCC gene-disease validity submissions

Identifier: MONDO:0014410

Genes (1):
- DAB1 (DAB adaptor protein 1): limited (autosomal dominant, Labcorp Genetics (formerly Invitae)) PMID:28686858 PMID:29939198; supportive (autosomal dominant, Orphanet) PMID:28686858; strong (autosomal dominant, PanelApp Australia) PMID:28686858
